MP:0005006 abnormal osteoblast physiology
Mus musculus, Enrichr library MGI Mammalian Phenotype 2017

Set type: genes associated with a phenotype

Genes (52):
Adipoq, Adrb2, Akr1a1, Alpl, Ank, Ano6, Apoe, Axin2, Calca, Cebpb, Clec2d, Cnmd, Col12a1, Col1a1, Crtap, Csf1, Cthrc1, Ctsk, Eif2ak3, Enpp1, Fgfr2, Fgfr3, Fzd9, Gc, Gja1,
Gsk3b, Hivep3, Htr1b, Il6st, Irs1, Khdrbs1, Kitl, Kl, Lrp5, Ly6a, Mepe, Mgp, Nos3, Nr3c1, Ccn3, Pth1r, Rps6ka3, Runx2, Runx3, Satb2, Spp1, Smurf1, Sost, Sostdc1, Tmco1,
Tnfsf11, Wwox
